# metal-dependent deubiquitinase activity

Organism: Xenopus laevis
Source: Gene Ontology annotations
Aspect: molecular function
Evidence codes: IEA electronic annotation; ISS sequence or structural similarity

An metal-dependent isopeptidase activity that cleaves ubiquitin from a target protein to which it is conjugated.

Genes annotated directly (2):
- brcc3.L (BRCA1/BRCA2-containing complex subunit 3 L homeolog): enables, ISS
- mysm1.L (Myb like, SWIRM and MPN domains 1 L homeolog): enables, ISS

Genes annotated directly: enables, IEA (4):
- stambp.S (STAM binding protein S homeolog)
- stambp.L (STAM binding protein L homeolog)
- stambpl1.L (STAM binding protein like 1 L homeolog)
- stambpl1.S (STAM binding protein like 1 S homeolog)

Identifier: GO:0140492
Synonyms: metal-dependent ubiquitin-like hydrolase activity; metal-dependent ubiquitinyl-like hydrolase activity
Parent terms: is a metallopeptidase activity; is a deubiquitinase activity
